GO term: 3'-5'-RNA exonuclease activity
Species: Mus musculus
Database: Gene Ontology annotations
Description: Catalysis of the sequential cleavage of mononucleotides from a free 3' terminus of an RNA molecule.
Identifier: GO:0000175
Synonyms: 3'-5' exoribonuclease activity; 3'-5'-exoribonuclease activity
Parent terms: is a 3'-5' exonuclease activity; is a RNA exonuclease activity, producing 5'-phosphomonoesters
Child terms with annotated genes: poly(A)-specific ribonuclease activity (13); exoribonuclease II activity (4); poly(U)-specific exoribonuclease activity, producing 3' uridine cyclic phosphate ends (1)
Aspect: molecular function
Evidence codes: IBA biological aspect of ancestor; IDA direct assay; IEA electronic annotation; IMP mutant phenotype; ISO sequence orthology; ISS sequence or structural similarity; TAS traceable author statement

Genes annotated directly (20):
- Dis3 (DIS3 homolog, exosome endoribonuclease and 3'-5' exoribonuclease): enables, ISS; IBA; IEA; ISO
- Dis3l (DIS3 like exosome 3'-5' exoribonuclease): enables, ISS; IBA; IEA; ISO
- Dis3l2 (DIS3 like 3'-5' exoribonuclease 2): enables, IDA PMID:23594738; IDA PMID:25119025; IMP (part of polyuridylation-dependent mRNA catabolic process; occurs in cytosol) PMID:36727488; TAS; 3 more
- Eri1 (exoribonuclease 1): enables, IEA; IBA
- Eri2 (exoribonuclease 2): enables, IEA; IBA
- Eri3 (exoribonuclease 3): enables, IEA; IBA
- Exd2 (exonuclease 3'-5' domain containing 2): enables, ISS; IBA; IEA; ISO
- Exosc10 (exosome component 10): enables, IEA; IBA; ISO
- Isg20 (interferon-stimulated protein): enables, ISO
- Isg20l2 (interferon stimulated exonuclease gene 20-like 2): enables, IEA
- Myg1 (melanocyte proliferating gene 1): enables, IEA; ISO
- Parn (poly(A)-specific ribonuclease (deadenylation nuclease)): enables, IBA
- Pde12 (phosphodiesterase 12): enables, IEA; ISO
- Pnldc1 (poly(A)-specific ribonuclease (PARN)-like domain containing 1): enables, IBA
- Pnpt1 (polyribonucleotide nucleotidyltransferase 1): contributes to, ISO | enables, ISS; IBA; IEA; ISO
- Polrmt (polymerase (RNA) mitochondrial (DNA directed)): enables, IEA; ISO
- Rexo2 (RNA exonuclease 2): enables, IEA; IBA; ISO
- Supv3l1 (suppressor of var1, 3-like 1 (S. cerevisiae)): contributes to, IEA; ISO
- Toe1 (target of EGR1, member 1 (nuclear)): enables, IBA; IEA; ISO
- Xrn2 (5'-3' exoribonuclease 2): enables, ISO

Genes annotated directly: enables, ISS; IEA; ISO (4):
- Usb1 (U6 snRNA biogenesis 1)
- Cnot8 (CCR4-NOT transcription complex, subunit 8)
- Pan2 (PAN2 poly(A) specific ribonuclease subunit)
- Cnot7 (CCR4-NOT transcription complex, subunit 7)

Further genes annotated to more specific terms (7):
Pan3 Cnot1 Cnot6l Cnot6 Noct Helz2 Cnot2
